abnormal sympathetic ganglion morphology
Mus musculus, Mouse Genome Informatics, Mammalian Phenotype annotations of single-gene genotypes

any structural anomaly of the ganglia of the sympathetic nervous system including the paravertebral and the prevertebral ganglia, which include the sympathetic chain ganglia, the superior, middle, and inferior cervical ganglia, and the aorticorenal, celiac, and stellate ganglia

Identifier: MP:0001008
Synonyms: abnormal sympathetic ganglia morphology
Parent terms: is a abnormal sympathetic system morphology
Child terms with annotated genes: abnormal prevertebral ganglion morphology (4); abnormal paravertebral ganglion morphology (50)

Genes whose perturbation gives this phenotype (14):
- Alk (anaplastic lymphoma kinase): Alk<tm2.1Ics>/Alk<+> PMID:24811913; Alk<tm2.1Ics>/Alk<tm2.1Ics> PMID:24811913
- Artn (artemin): Artn<tm1Jmi>/Artn<tm1Jmi> PMID:12160745
- Ascl1 (achaete-scute family bHLH transcription factor 1): Ascl1<tm1And>/Ascl1<tm1And> PMID:8221886
- Elp1 (elongator complex protein 1): Elp1<tm1.2Id>/Elp1<tm1.2Id> PMID:22922231; Elp1<tm1.1Id>/Elp1<tm1.2Id> PMID:22922231
- Erbb2 (erb-b2 receptor tyrosine kinase 2): Erbb2<tm1Cbm>/Erbb2<tm1Cbm> PMID:9637684; Erbb2<tm1Cbm>/Erbb2<tm2.1Cbm> PMID:10704452; Erbb2<tm4(Erbb2)Mul>/Erbb2<tm1Haus> PMID:15496447
- Erbb3 (erb-b2 receptor tyrosine kinase 3): Erbb3<tm2Cbm>/Erbb3<tm2Cbm> PMID:9637684
- Gfra3 (glial cell line derived neurotrophic factor family receptor alpha 3): Gfra3<tm1Jmi>/Gfra3<tm1Jmi> PMID:12160745
- Ngf (nerve growth factor): Ngf<tm1Gne>/Ngf<tm1Gne> PMID:8137419
- Nrg1 (neuregulin 1): Nrg1<tm2Cbm>/Nrg1<tm2Cbm> PMID:9637684; Nrg1<tm1Cbm>/Nrg1<tm1Cbm> PMID:9637684
- Ntrk1 (neurotrophic tyrosine kinase, receptor, type 1): Ntrk1<tm1Bbd>/Ntrk1<tm1Bbd> PMID:8145823; Ntrk1<em1Krvl>/Ntrk1<em1Krvl> PMID:36730190
- Phox2b (paired-like homeobox 2b): Phox2b<tm1Jbr>/Phox2b<tm1Jbr> PMID:10360575; Phox2b<tm1.1Heno>/Phox2b<+> PMID:22922260; Phox2b<tm2.1Heno>/Phox2b<+> PMID:22922260
- Ret (ret proto-oncogene): Ret<tm2.1Cos>/Ret<tm2.1Cos> PMID:10675330; Ret<tm1Jmi>/Ret<tm1Jmi> PMID:11641220
- Sox10 (SRY (sex determining region Y)-box 10): Sox10<tm3(Sox8)Weg>/Sox10<tm3(Sox8)Weg> PMID:16790476; Sox10<tm6(Sox100B)Weg>/Sox10<tm6(Sox100B)Weg> PMID:20144603; Sox10<Dom>/Sox10<Dom> PMID:11156606
- Sox11 (SRY (sex determining region Y)-box 11): Sox11<tm1Weg>/Sox11<tm1Weg> PMID:20147379

Further genes annotated to more specific terms (40):
Chtop, Creb1, Ssr2, Ltap1, Slc20a2, Cfap53, Kifbp, Bcl2, Ntf3, Coro1c, Pds5b, Nsun2, Dll3, Rala, Unk, Adcy9, Phox2a, Sema3a, Maged1, Dusp1, Npat, Polb, Nf1, Rpgrip1l, Psph,
Ffar3, Atp11a, Hrk, Morc2a, H13, Actn4, Smg9, Brd2, Bax, B9d2, Sh3pxd2a, Gdnf, Egln3, Myo9a, Setd5
